hsa-miR-4703-3p
Homo sapiens, Harmonizome dataset TargetScan Predicted Conserved microRNA Targets

Link: http://www.targetscan.org/cgi-bin/targetscan/vert_70/targetscan.cgi?mirg=hsa-miR-4703-3p
Set type: microRNA
Association: target gene-microRNA associations predicted using conserved miRNA seed sequences
Measurement: association by computational motif search

Genes (114):
RBMX FBN1 ATP11C MITF NDC1 GOLGA1 OST4 DYNAP CREB1 MCL1 E2F7 ANTXR1 SERP1 SNTB1 ANKRD44 TMEM200B LPP GPHN NPAS2 TCEAL6 KITLG KPNA1 CYP2U1 ZEB1 TANC1
PAX6 MAML1 ZBED10P REPS2 FAM168A ATP1B4 C1GALT1 LORICRIN GSPT1 TNRC6B TCERG1 EML4 EIF5A CRIM1 YWHAZ MNT ULK2 UCK2 SLC5A3 DMD ATAD1 CNBP EEA1 AZI2 APOOL
RNF220 LCORL SAMD12 MYO5B SLC2A12 GTPBP10 DCAF12 SLC25A53 ZDHHC21 NR3C1 CTPS1 MME TRIM33 BRWD3 SMAD7 MBLAC2 SLC23A1 TOX4 CEP350 PFKM SP3 SERINC3 SATB1 OTX1 PANK1
CDIN1 ARFIP2 GPM6A PLEKHA8 NME4 CCM2L DCAF15 FXR1 GPR180 ZC3H14 NFIA MRPS25 PAN2 PHF6 ETNK1 SASH1 ANKRD52 TLL1 ZCCHC24 CHD7 BACH1 KRI1 BAZ2A BTBD19 ZKSCAN2
ZNF148 EVI5 SHANK3 HNRNPA3 PHIP CRTC1 INO80D ETV1 SLITRK4 TNPO1 TMEM106B IL6ST SOCS7 HDAC4
